GO term: colon epithelial cell migration
Species: Mus musculus
Database: Gene Ontology annotations
Description: The orderly movement of a colonic epithelial cell from one site to another, often during the development of a multicellular organism.
Identifier: GO:0061580
Parent terms: is a intestinal epithelial cell migration
Aspect: biological process
Evidence codes: ISO sequence orthology; ISS sequence or structural similarity

Genes annotated directly (1):
- Arsb (arylsulfatase B): involved in, ISS; ISO
